Organism: Homo sapiens
Source: Gene Ontology annotations
Aspect: cellular component
Evidence codes: IBA biological aspect of ancestor; IDA direct assay; IEA electronic annotation; ISS sequence or structural similarity

Genes annotated directly (4):
- CXCR2 (C-X-C motif chemokine receptor 2): located in, IDA PMID:9725262
- SRGN (serglycin): is active in, IBA | located in, ISS
- NPPA (natriuretic peptide A): located in, IEA
- CLNK (cytokine dependent hematopoietic cell linker): located in, IEA

GO term: mast cell granule
Coarse, bluish-black staining cytoplasmic granules, bounded by a plasma membrane and found in mast cells and basophils. Contents include histamine, heparin, chondroitin sulfates, chymase and tryptase.
Identifier: GO:0042629
Parent terms: is a lysosome
